Organism: Homo sapiens
Source: Harmonizome dataset DISEASES Text-mining Gene-Disease Association Evidence Scores
Set type: disease
Association: gene-disease associations from automated text-mining of biomedical literature
Measurement: association by text-mining

Genes (14):
- IFNA2 (interferon alpha 2)
- CD99 (CD99 molecule (Xg blood group))
- SMUG1 (single-strand-selective monofunctional uracil-DNA glycosylase 1)
- MLANA (melan-A)
- F9 (coagulation factor IX)
- TYR (tyrosinase)
- F7 (coagulation factor VII)
- UBA52 (ubiquitin A-52 residue ribosomal protein fusion product 1)
- CHGA (chromogranin A)
- HIF1A (hypoxia inducible factor 1 subunit alpha)
- HBA1 (hemoglobin subunit alpha 1)
- COX5A (cytochrome c oxidase subunit 5A)
- HBA2 (hemoglobin subunit alpha 2)
- NRAS (NRAS proto-oncogene, GTPase)

Gene list: malignant dermis tumor
